Organism: Xenopus tropicalis
Source: Alliance of Genome Resources disease annotations
Evidence codes: IEA electronic annotation

Associated genes (35):
- azgp1 (provisional) (alpha-2-glycoprotein 1, zinc-binding (provisional)): implicated via orthology, IEA based on H2-K1 (Mmu)
- hgf (hepatocyte growth factor): marker via orthology, IEA based on HGF (Hsa)
- il18 (interleukin 18 gene 1): marker via orthology, IEA based on IL18 (Hsa)
- LOC100490728 (major histocompatibility complex class I-related gene protein-like): implicated via orthology, IEA based on H2-K1 (Mmu)
- LOC100496716 (interleukin-18): marker via orthology, IEA based on IL18 (Hsa)
- LOC116406858 (high affinity immunoglobulin gamma Fc receptor I-like): implicated via orthology, IEA based on FCGR3A (Hsa)
- LOC116406860 (Fc receptor-like protein 3): implicated via orthology, IEA based on FCGR3A (Hsa)
- mhc1-uaa (major histocompatibility complex, class I, UA alpha chain): implicated via orthology, IEA based on H2-K1 (Mmu)
- mhc1-uba1.2 (major histocompatibility complex, class 1, UB alpha chain, subfamily 1, member 2): implicated via orthology, IEA based on H2-K1 (Mmu)
- mhc1-uba12 (major histocompatibility complex, class 1, UB alpha chain, subfamily 12): implicated via orthology, IEA based on H2-K1 (Mmu)
- mhc1-uba13 (major histocompatibility complex, class 1, UB alpha chain, subfamily 13, member 1): implicated via orthology, IEA based on H2-K1 (Mmu)
- mhc1-uba13.3 (major histocompatibility complex, class 1, UB alpha chain, subfamily 13, member 3): implicated via orthology, IEA based on H2-K1 (Mmu)
- mhc1-uba13.4 (major histocompatibility complex, class 1, UB alpha chain, subfamily 13, member 4): implicated via orthology, IEA based on H2-K1 (Mmu)
- mhc1-uba14 (major histocompatibility complex, class 1, UB alpha chain, subfamily 14): implicated via orthology, IEA based on H2-K1 (Mmu)
- mhc1-uba15 (major histocompatibility complex, class 1, UB alpha chain, subfamily 15): implicated via orthology, IEA based on H2-K1 (Mmu)
- mhc1-uba16 (major histocompatibility complex, class 1, UB alpha chain, subfamily 16, member 1): implicated via orthology, IEA based on H2-K1 (Mmu)
- mhc1-uba16.2 (major histocompatibility complex, class 1, UB alpha chain, subfamily 16 member 2): implicated via orthology, IEA based on H2-K1 (Mmu)
- mhc1-uba16.3 (major histocompatibility complex, class 1, UB alpha chain, subfamily 16, member 3): implicated via orthology, IEA based on H2-K1 (Mmu)
- mhc1-uba2.2 (major histocompatibility complex, class 1, UB alpha chain, subfamily 2, member 2): implicated via orthology, IEA based on H2-K1 (Mmu)
- mhc1-uba4 (major histocompatibility complex, class 1, UB alpha chain, subfamily 4): implicated via orthology, IEA based on H2-K1 (Mmu)
- mhc1-uba5 (major histocompatibility complex, class 1, UB alpha chain, subfamily 5): implicated via orthology, IEA based on H2-K1 (Mmu)
- mhc1-uba6 (major histocompatibility complex, class 1, UB alpha chain, subfamily 6, member 1): implicated via orthology, IEA based on H2-K1 (Mmu)
- mhc1-uba7.2 (major histocompatibility complex, class 1, UB alpha chain, subfamily 7, member 2): implicated via orthology, IEA based on H2-K1 (Mmu)
- mhc1-uba7.3 (major histocompatibility complex, class 1, UB alpha chain, subfamily 7, member 3): implicated via orthology, IEA based on H2-K1 (Mmu)
- mhc1-uba7.4 (major histocompatibility complex, class 1, UB alpha chain, subfamily 7, member 4): implicated via orthology, IEA based on H2-K1 (Mmu)
- mhc1-uba7.5 (major histocompatibility complex, class 1, UB alpha chain, subfamily 7, member 5): implicated via orthology, IEA based on H2-K1 (Mmu)
- mhc1-uba7.6 (major histocompatibility complex, class 1, UB alpha chain, subfamily 7, member 6): implicated via orthology, IEA based on H2-K1 (Mmu)
- mhc1-uca (major histocompatibility complex, class 1, UC alpha chain): implicated via orthology, IEA based on H2-K1 (Mmu)
- mhc1-uda (major histocompatibility complex, class 1, UD alpha chain): implicated via orthology, IEA based on H2-K1 (Mmu)
- mhc2-daa (major histocompatibility complex, class II, DA alpha): implicated via orthology, IEA based on HLA-DQA1 (Hsa)
- mhc2-dab (major histocompatibility complex, class II, DA beta): implicated via orthology, IEA based on HLA-DQB1 (Hsa), HLA-DRB1 (Hsa)
- mr1l (major histocompatibility complex, class I-related like): implicated via orthology, IEA based on H2-K1 (Mmu)
- ptpn22 (protein tyrosine phosphatase non-receptor type 22): implicated via orthology, IEA based on PTPN22 (Hsa)
- srsf1 (serine/arginine-rich splicing factor 1): marker via orthology, IEA based on SRSF1 (Hsa)
- tnf (tumor necrosis factor): marker via orthology, IEA based on TNF (Hsa)

Further genes annotated to more specific terms (84):
- LOC100488536 (hepatitis A virus cellular receptor 1 homolog)
- LOC100497748 (thrombomodulin)
- LOC100493121 (myosin-4)
- app (amyloid beta precursor protein)
- LOC100485637 (myosin-7)
- fas (Fas cell surface death receptor)
- myh13 (myosin, heavy chain 13, skeletal muscle)
- LOC108646250 (complement C3)
- LOC100497914 (complement C3)
- cd36l (CD36 molecule (thrombospondin receptor)-like)
- cd36 (CD36 molecule (CD36 blood group))
- LOC100495968 (myosin-4)
- ifng (interferon gamma)
- myh8 (myosin, heavy chain 8, skeletal muscle, perinatal)
- comt.2 (catechol-O-methyltransferase gene 2)
- fmod (fibromodulin)
- myh2 (myosin, heavy chain 2, skeletal muscle, adult)
- gstm1 (glutathione S-transferase mu 1)
- tlr2 (toll like receptor 2)
- cat.2 (catalase, gene 2)
- LOC100491968 (complement C3)
- myh7l (myosin, heavy chain 7, cardiac muscle, beta)
- psmc5 (proteasome 26S subunit, ATPase 5)
- LOC100497762 (complement C3)
- bmp4 (bone morphogenetic protein 4)
- LOC100492966 (A.superbus venom factor 1)
- angptl2 (angiopoietin like 2)
- hnrnpab (heterogeneous nuclear ribonucleoprotein A/B)
- robo1 (roundabout guidance receptor 1)
- myh3 (myosin, heavy chain 3, skeletal muscle, embryonic)
- msi2 (musashi RNA binding protein 2)
- stat4 (signal transducer and activator of transcription 4)
- lta (lymphotoxin alpha)
- mbl2 (mannose binding lectin 2)
- LOC101734099 (complement C3)
- slit2 (slit guidance ligand 2)
- myh7b (myosin, heavy chain 7B, cardiac muscle, beta)
- gne (glucosamine (UDP-N-acetyl)-2-epimerase/N-acetylmannosamine kinase)
- pms1 (PMS1 homolog 1, mismatch repair system component)
- LOC100495212 (myosin-4-like)
- LOC101732468 (hepatitis A virus cellular receptor 1 homolog)
- cd40lg (CD40 ligand (TNF superfamily, member 5, hyper-IgM syndrome))
- tnfrsf1a (TNF receptor superfamily member 1A)
- cd40 (CD40 molecule, TNF receptor superfamily member 5)
- sod2 (superoxide dismutase 2)
- mmp1 (matrix metallopeptidase 1)
- cat.3 (catalase, gene 3)
- lrp5 (LDL receptor related protein 5)
- anxa11 (annexin A11)
- mmp9.2 (matrix metallopeptidase 9 gene 2)
- tlr9 (toll like receptor 9)
- aars2 (alanyl-tRNA synthetase 2, mitochondrial)
- msi1 (musashi RNA binding protein 1)
- eln1 (tropoelastin 1)
- csnk1a1 (casein kinase 1 alpha 1)
- c3 (complement C3)
- vcp (valosin containing protein)
- ccr2 (chemokine (C-C motif) receptor 2)
- comt (catechol-O-methyltransferase)
- hnrnpa2b1 (heterogeneous nuclear ribonucleoprotein A2/B1)
- postn (periostin, osteoblast specific factor)
- thbd (thrombomodulin)
- hnrnpa3 (heterogeneous nuclear ribonucleoprotein A3)
- myh4 (myosin, heavy chain 4, skeletal muscle)
- myh15 (myosin heavy chain 15)
- LOC100495065 (myosin-3)
- cat (catalase, gene 1)
- LOC100495802 (myosin-4-like)
- otulin (OTU deubiquitinase with linear linkage specificity)
- vdr (vitamin D receptor)
- aars1 (alanyl-tRNA synthetase 1)
- dag1 (dystroglycan 1)
- LOC100485927 (toll-like receptor 2 type-2)
- egf (epidermal growth factor)
- LOC100492134 (complement C3)
- ccn2 (cellular communication network factor 2)
- myh4l (myosin heavy chain 4 like)
- LOC101730386 (myosin-4-like)
- tubg1 (tubulin gamma 1)
- hnrnpd (heterogeneous nuclear ribonucleoprotein D)
- clu (clusterin)
- cfb (complement factor B)
- hnrnpa1 (heterogeneous nuclear ribonucleoprotein A1)
- LOC100135405 (uncharacterized LOC100135405)

Disease: myositis
A myopathy characterized by muscle inflammation.
Identifier: DOID:633
Synonyms: focal myositides; Focal Myositis; Idiopathic Inflammatory Myopathies; Idiopathic Inflammatory Myopathy; Idiopathic Inflammatory Myositis; Infectious Myositides
Parent terms: is a myopathy; is a Inflammation
Child terms with annotated genes: polymyositis (45); inclusion body myositis (39); fibromyalgia (24); myositis ossificans (1); tendinitis (5)
